Pathway: Roxatidine Acetate Action Pathway
Species: Rattus norvegicus
Database: PathWhiz, Enrichment Map gene sets
Identifier: PW000711
Note: members projected from human orthologs

Genes (9):
- Clic2 (CLIC family member 2)
- Atp4a (ATPase H+/K+ transporting subunit alpha)
- Sstr4 (somatostatin receptor 4)
- Sst (somatostatin)
- Ca1 (carbonic anhydrase 1)
- Chrm3 (cholinergic receptor, muscarinic 3)
- Cckbr (cholecystokinin B receptor)
- Atp4b (ATPase H+/K+ transporting subunit beta)
- Gast (gastrin)
